# Cnnm1

Organism: Mus musculus
Source: miEAA, miRTarBase mature

microRNAs (4):
- mmu-miR-691
- mmu-miR-382-5p
- mmu-miR-370-3p
- mmu-miR-3074-5p
